Organism: Homo sapiens
Source: miEAA, miRTarBase mature

microRNAs (1):
hsa-miR-335-5p

microRNA set: TEX13B
